Compound: ML234 Analog
Species: Homo sapiens
Database: Probes & Drugs

Targets (4):
- CASP3 (caspase 3): biochemical pActivity 5.44
- SENP6 (SUMO specific peptidase 6): biochemical pActivity 5.49
- SENP7 (SUMO specific peptidase 7): biochemical pActivity 5.64
- SENP8 (SUMO peptidase family member, NEDD8 specific): biochemical pActivity 5.48
